Gene set: Melnick-Needles syndrome
Species: Homo sapiens
Database: Enrichr library Rare Diseases AutoRIF Gene Lists
Set type: genes associated with a disease
Resource: https://amp.pharm.mssm.edu/geneshot/

Genes (115):
ABCC9, COL1A1, STAT1, DYNC2H1, IDH1, TRAPPC2, TNFRSF11B, CYP19A1, EXT2, LIFR, BMP2, TNFSF11, SLC26A2, BMP1, FGF23, SMARCAL1, SBDS, CNP, P3H1, TYROBP, MAL, PLEKHM1, EVC2, SRC, LEMD3,
PTH, LRP5, TGFB1, FLNA, BCR, SPARC, EIF2AK3, FLNB, OSCAR, CCN6, IDH2, SNX10, MSN, REN, PCNT, TRPV4, EVC, EXT1, COL2A1, PEX7, PTH1R, SOST, PTPN11, IHH, KY,
EGF, C6, MEN1, COL11A2, COL1A2, PLOD2, SHOX, MSC, TNF, COL9A1, TNFRSF11A, CLC, FGFR3, BAD, NFATC1, TRPS1, CAST, SRI, GNAS, CD34, ADO, RUNX2, MARCO, SCT, COL9A2,
SERPINF1, SOX10, COL11A1, SH3BP2, CRTAP, DYM, FKBP10, ACP5, CLCN7, SOX9, EBP, SERPINH1, TREM2, PRKAR1A, FAM20C, ARSL, HP, TMEM38B, PDE4D, C7, COL9A3, PPIB, WNT1, PCNA, OSTM1,
MMP13, TPO, GDF5, FGF2, AMER1, FOS, POLE, TCIRG1, MATN3, C3, C2, IFITM5, SP7, CTSK, COL10A1
